Organism: Canis lupus familiaris
Source: Gene Ontology annotations
Aspect: molecular function
Evidence codes: IEA electronic annotation

Genes annotated directly (2):
- GPT (glutamic--pyruvic transaminase): enables, IEA
- GPT2 (glutamic--pyruvic transaminase 2): enables, IEA

GO term: L-alanine:2-oxoglutarate transaminase activity
Catalysis of the reaction: L-alanine + 2-oxoglutarate = pyruvate + L-glutamate.
Identifier: GO:0004021
Synonyms: L-alanine:2-oxoglutarate aminotransferase activity
Parent terms: is a L-alanine:oxo-acid transaminase activity
